Organism: Homo sapiens
Source: GenCC gene-disease validity submissions

Genes (1):
- TGFB1 (transforming growth factor beta 1): definitive (autosomal dominant, Ambry Genetics); strong (autosomal dominant, Genomics England PanelApp); strong (autosomal dominant, Labcorp Genetics (formerly Invitae)) PMID:10973241 PMID:11062463; supportive (autosomal dominant, Orphanet) PMID:20301335; 1 more

Disease: Camurati-Engelmann disease
Identifier: MONDO:0007542
